GO term: cytoplasmic cyclin-dependent protein kinase holoenzyme complex
Species: Homo sapiens
Database: Gene Ontology annotations
Description: Cyclin-dependent protein kinase (CDK) complex found in the cytoplasm.
Identifier: GO:0000308
Parent terms: is a cyclin-dependent protein kinase holoenzyme complex; part of cytoplasm
Aspect: cellular component
Evidence codes: IBA biological aspect of ancestor; IDA direct assay

Genes annotated directly (2):
- CDK14 (cyclin dependent kinase 14): part of, IDA PMID:19524571; IDA PMID:20059949
- CCNY (cyclin Y): part of, IDA PMID:19524571; IDA PMID:20059949; IBA
